myofibroblast differentiation
Mus musculus, Gene Ontology annotations

The process in which an undifferentiated cell acquires the features of a myofibroblast cell.

Identifier: GO:0036446
Synonyms: myofibroblast cell differentiation
Parent terms: is a cell differentiation
Aspect: biological process
Evidence codes: IEA electronic annotation; IMP mutant phenotype; ISO sequence orthology

Genes annotated directly (4):
- Abcg2 (ATP binding cassette subfamily G member 2 (Junior blood group)): acts upstream of or within, IMP PMID:20829509
- Fosl2 (fos-like antigen 2): acts upstream of or within, IMP PMID:28818870
- Tgfbr1 (transforming growth factor, beta receptor I): involved in, IEA; ISO
- Tsc2 (TSC complex subunit 2): acts upstream of or within, IMP PMID:31461347
